Gene set: PMC3102668-pone.0019774.s021.xls-LR9 Vs LR8-up Regulation-Pig Gene Symbol
Species: Homo sapiens
Database: Enrichr library Rummagene signatures
Study: PMC3102668
Set type: gene sets mined from supplementary tables of open-access papers
Resource: https://rummagene.com/

Labelled up (38):
ACADM, ACO2, APOE, ARPC1B, ATG4D, CA3, COL5A1, COX7C, CXCL1, CXCL2, CXCL3, DCN, EGF, ENO3, FCGR3A, FCGR3B, FOS, HSPA1A, JAK1, LAMP1, LDHB, MMP2, NME1-NME2, NME2, NME2P1,
PFKM, PSMB7, PSMC5, PSMD4, PTGS1, RPL14, RPS29, RYR1, SCD, SREBF1, TFAM, TPI1, YWHAZ
